Therapeutic Target Database, clinical trial target

Drugs by highest clinical status
Phase 1/2: TSHA-120

Function: Probable cytoskeletal component that directly or indirectly plays an important role in neurofilament architecture. May act as a substrate-specific adapter of an E3 ubiquitin-protein ligase complex which mediates the ubiquitination and subsequent proteasomal degradation of target proteins. Controls degradation of TBCB. Controls degradation of MAP1B and MAP1S, and is critical for neuronal maintenance and survival. {ECO:0000269|PubMed:12147674, ECO:0000269|PubMed:15983046, ECO:0000269|PubMed:16227972, ECO:0000269|PubMed:16303566}.
Synonyms: Kelch-like protein 16
Gene: GAN
Target: Gigaxonin (GAN)
